Paget disease of bone familial
Homo sapiens, Enrichr library Rare Diseases GeneRIF ARCHS4 Predictions

Set type: genes associated with a disease
Resource: https://www.ncbi.nlm.nih.gov/gene/about-generif

Genes (200):
ABCC1 ABL1 ACIN1 ACTN1 ACTN4 ACTR2 ADAM9 AKT1S1 ANKRD52 ARCN1 ARHGAP11A ATP13A3 ATXN2L BAG6 BCL9L BLTP2 BRD2 CAD CALR CALU CANX CARM1 CCAR2 CCN1 CD151
CHPF2 CKAP4 CLIC4 CLUH CNOT12 CNOT3 CPSF7 DDX21 DDX42 DHX37 DHX38 DLST EHD2 EIF3A EIF3B EIF4G1 EIF4H EMC1 ERF ETF1 EXT1 FAM120A FHOD1 FKBP10 FLII
FLNA FOXM1 FRMD6 FUBP3 FUS GALNT2 GANAB GATAD2A GCN1 GLYR1 HDGF HDLBP HIRA HNRNPD HNRNPK HNRNPL HNRNPM HNRNPU HNRNPUL1 HSP90B1 HSPA9 HSPD1 HYOU1 ICMT ILF3
INCENP INPPL1 IPO7 IRAK1 ISY1-RAB43 ITGB1 ITGB5 KDM5C KHSRP KIFC1 KIRREL1 KPNB1 LAMC1 LAMP1 LARP1 LASP1 LDLR LMNA LMNB1 LMNB2 LONP1 LRRC59 MAFG MAPKAP1 MGAT1
MLEC MOGS MYBBP1A MYH9 MYO1C MYOF NAA50 NACC1 NCAPG2 NDST1 NFE2L1 NIBAN2 NOL6 NOMO1 NOP14 NOP9 NPLOC4 NSUN2 NUCLEOLIN NUP153 OSMR P4HB PABPC1 PABPC4 PATL1
PDIA3 PDIA4 PDIA6 PES1 PHRF1 PIEZO1 PIP5K1A PKM POFUT1 POLR2A POM121 PRKCSH PRPF19 PRPF8 PRRC2A PSMD2 PSMD3 PTBP1 RAB35 RAD23B RANGAP1 RCC2 RRBP1 SAFB SART1
SDF4 SEC61A1 SERBP1 SERPINH1 SFPQ SHC1 SLC12A4 SLC1A5 SLC38A2 SLC39A7 SLC4A2 SLC7A1 SMG5 SMPD4 SND1 SRCAP SRRT SRSF1 SRXN1 SSRP1 STIP1 SUPT6H SURF4 SYNCRIP SZRD1
TAF15 TFDP1 TFE3 TLN1 TM9SF3 TPD52L2 TPM4 TRAM2 TRIM28 TXNRD1 U2AF2 UBAP2L UBE2Z UBE3C UBP1 UBTF UGGT1 UPF1 VARS1 WDR1 XPOT YBX1 YKT6 ZC3H7B ZDHHC5
